# Bardet-Biedl syndrome 1

Organism: Drosophila melanogaster
Source: Alliance of Genome Resources disease annotations
Evidence codes: IEA electronic annotation

A Bardet-Biedl syndrome that has material basis in homozygous mutation in the BBS1 gene on chromosome 11q13.

Associated genes (3):
- Arl6 (ADP ribosylation factor-like 6): implicated via orthology, IEA based on ARL6 (Hsa)
- CG10874 (uncharacterized protein): implicated via orthology, IEA based on CCDC28B (Hsa)
- BBS1 (Bardet-Biedl syndrome 1): implicated via orthology, IEA based on BBS1 (Hsa), Bbs1 (Mmu)

Identifier: DOID:0110123
Synonyms: Bardet-Biedl syndrome type 1; BBS1; BBS1-RELATED CILIOPATHY; BBS1-RELATED CONDITION
Parent terms: is a Bardet-Biedl syndrome
